Organism: Rattus norvegicus
Source: Alliance of Genome Resources disease annotations
Evidence codes: IEA electronic annotation

Associated genes (1):
- Coq4 (coenzyme Q4): implicated via orthology, IEA based on COQ4 (Hsa)

Disease: primary coenzyme Q10 deficiency 7
A primary coenzyme Q10 deficiency that has material basis in an autosomal recessive mutation of the COQ4 gene on chromosome 9q34.11.
Identifier: DOID:0070244
Synonyms: COQ10D7; COQ4-related neonatal encephalomyopathy; neonatal encephalomyopathy-cardiomyopathy-respiratory distress syndrome
Parent terms: is a coenzyme Q10 deficiency disease
